# Cerebral Cortex

Organism: Homo sapiens
Source: Enrichr library PhenGenI Association 2021
Set type: genes mapped to variants associated with a trait
Resource: https://www.ncbi.nlm.nih.gov/gap/phegeni

Genes (19):
- RPL17P46 (ribosomal protein L17 pseudogene 46)
- GFRA2 (GDNF family receptor alpha 2)
- NEFM (neurofilament medium chain)
- TUSC1 (tumor suppressor candidate 1)
- APOC1 (apolipoprotein C1)
- TOMM40 (translocase of outer mitochondrial membrane 40)
- ME2 (malic enzyme 2)
- IZUMO3 (IZUMO family member 3)
- ADAM7 (ADAM metallopeptidase domain 7)
- ABCC9 (ATP binding cassette subfamily C member 9)
- NCAM1 (neural cell adhesion molecule 1)
- WNT16 (Wnt family member 16)
- TNFSF11 (TNF superfamily member 11)
- LOC100128714
- LOC388942
- FABP3P2 (fatty acid binding protein 3 pseudogene 2)
- THEM4P1 (thioesterase superfamily member 4 pseudogene 1)
- APOE (apolipoprotein E)
- LOC101928135 (uncharacterized LOC101928135)
